# Diabetes Mellitus, Insulin-Dependent

Organism: Homo sapiens
Source: DisGeNET, all sources
Class: Disease or Syndrome

Score 0.3 or more (57):
- PTPN22 (protein tyrosine phosphatase non-receptor type 22)
- INS (insulin)
- HNF1A (HNF1 homeobox A)
- HP (haptoglobin)
- IFNG (interferon gamma)
- HLA-DQA1 (major histocompatibility complex, class II, DQ alpha 1)
- HLA-DQB1 (major histocompatibility complex, class II, DQ beta 1)
- HLA-DRB1 (major histocompatibility complex, class II, DR beta 1)
- IL2RA (interleukin 2 receptor subunit alpha)
- IL10 (interleukin 10)
- CLEC16A (C-type lectin domain containing 16A)
- FOXP3 (forkhead box P3)
- CASP12 (caspase 12 (gene/pseudogene))
- SH2B3 (SH2B adaptor protein 3)
- GLIS3 (GLIS family zinc finger 3)
- CTSH (cathepsin H)
- TYK2 (tyrosine kinase 2)
- BACH2 (BACH transcriptional regulator 2)
- CD69 (CD69 molecule)
- C1QTNF6 (C1q and TNF related 6)
- CAT (catalase)
- CRP (C-reactive protein)
- IGF1 (insulin like growth factor 1)
- IL6 (interleukin 6)
- NOS3 (nitric oxide synthase 3)
- PRKCQ (protein kinase C theta)
- TNF (tumor necrosis factor)
- KCNJ11 (potassium inwardly rectifying channel subfamily J member 11)
- PAX4 (paired box 4)
- SLC29A3 (solute carrier family 29 member 3)
- SLC11A1 (solute carrier family 11 member 1)
- STAT3 (signal transducer and activator of transcription 3)
- FGF21 (fibroblast growth factor 21)
- IL27 (interleukin 27)
- CP (ceruloplasmin)
- ITPR3 (inositol 1,4,5-trisphosphate receptor type 3)
- ABCC8 (ATP binding cassette subfamily C member 8)
- NOS1 (nitric oxide synthase 1)
- HSD11B2 (hydroxysteroid 11-beta dehydrogenase 2)
- PRSS1 (serine protease 1)
- IL20 (interleukin 20)
- CHRM2 (cholinergic receptor muscarinic 2)
- CCR5 (C-C motif chemokine receptor 5)
- DDIT3 (DNA damage inducible transcript 3)
- GAD2 (glutamate decarboxylase 2)
- ICA1 (islet cell autoantigen 1)
- IGF2 (insulin like growth factor 2)
- IL4 (interleukin 4)
- CXCL10 (C-X-C motif chemokine ligand 10)
- NEUROD1 (neuronal differentiation 1)
- PTPRN (protein tyrosine phosphatase receptor type N)
- PTPRN2 (protein tyrosine phosphatase receptor type N2)
- CCL20 (C-C motif chemokine ligand 20)
- STAT4 (signal transducer and activator of transcription 4)
- AIFM1 (apoptosis inducing factor mitochondria associated 1)
- IL19 (interleukin 19)
- G6PC2 (glucose-6-phosphatase catalytic subunit 2)

Score 0.1 to 0.3 (334):
CASP3, GH1, APOC3, PDX1, CBLB, NOS2, GIMAP5, AIF1, IL1R1, LGALS3, CD40LG, FASLG, CD38, CDK4, EGFR, GSTT1, SELL, VWF, PRF1, CCL11, SLC18A2, TNFSF4, GAL, DOCK8, ADRB1,
AGER, CFB, CBL, DUSP1, E2F1, ERBB3, HLA-A, HLA-B, HLA-DPB1, HLA-DQA2, HLA-DQB2, IFNGR2, LTA, PTPN2, TAP1, TAP2, VAV1, YY1, CD226, IRAK3, SENP1, UGT1A1, IFIH1, MICA, AIRE,
INS-IGF2, MMP2, UBASH3A, MT-CO2, RPS26, ABO, HLA-DPA1, HLA-DRA, STAT1, TCF19, HLA-DMB, PSMB8, PSMB9, TH, EIF2AK3, GSDMB, APOM, IL23R, FUT2, GATA3, MMP14, SUOX, PRRC2A, DDX39B, RNLS,
SIRPG, BTNL2, NAA25, MPIG6B, HCG18, CFTR, MAPK14, HLA-DMA, HLA-DOB, HSPA1L, AFF3, MICB, MSH5, MT-ND1, PGM1, SPINK1, TNXB, LST1, GLRA3, TNFSF15, RASGRP1, IKZF1, CTRC, CUX2, NEUROG3,
SBDS, MEG3, ERAP2, IKZF4, BLTP1, BCL2L15, ABCF1, ACP1, ADCY7, ACAN, AGT, AGTR1, ALB, AKR1B1, APOE, BCL2, BRAF, ZFP36L1, C2, CD28, CLCNKB, CLN3, COL1A2, CSNK2B, CTLA4,
CYP21A2, CYP27B1, DAG1, ACE, DPP4, ATN1, EDA, FLNB, FLT1, GABBR1, GABPA, GAD1, GCG, GCK, GEM, GLP1R, GLUL, GNAO1, GPR35, HLA-C, HLA-DRB9, HLA-L, HNF4A, IAPP, ICAM1,
IFNA1, IFNA13, IL1A, IL1B, IL2, IL7R, IL12B, IL13, IL17A, IL18, INSR, ISG20, KIR3DL1, LEP, LMO7, SMAD3, MAPT, MBL2, MECP2, MST1, MT-CO1, MT-CO3, MT-ND4, MT-ND5, MT-ND6,
MT-TE, MT-TF, MT-TH, MT-TL1, MT-TQ, MT-TS1, MT-TS2, MT-TW, NFE2L2, NOTCH4, PAX5, PDCD1, POU5F1, DNAJC3, PTGFR, RAB5B, REN, RNF5, ATXN2, CXCL12, SKIC2, SLC5A1, SLC5A2, SLC12A3, SLC16A2,
SRP54, TCF4, TCF7L2, TRBV20OR9-2, TGFB1, TGM2, TPO, VDR, VEGFA, BAG6, GPANK1, ABHD16A, GATD3, H2BC15, H3C12, USO1, WHR1, SKAP2, PSTPIP1, ADIPOQ, PPT2, FLOT1, HCG9, STUB1, TRDN,
NXF1, AGPAT1, SORBS1, TSBP1, CORIN, HCP5, EHMT2, TRIM31, ATXN2L, EFR3B, CNOT1, FNBP1, NUP210, ADGRL2, CAMSAP2, SIRT1, CRB1, SEC14L2, PRKD2, CLEC2D, CD274, POLR1H, TAX1BP3, SNHG32, IGF2-AS,
BTN2A3P, BNC2, ATG16L1, ACOXL, SLC30A10, VARS2, ZMIZ1, TTC7A, C6orf47, LY6G5B, LY6G6D, IL21, EDA2R, HPSE2, GPSM3, CARD9, LY6G6E, FKRP, EFL1, ANKRD55, EHMT1, RNF39, SLC44A4, VWA7, LY6G6C,
LY6G5C, PRRT1, OR5V1, OR12D3, ITCH, INSM2, NKD1, ANKRD30A, SGF29, RMI2, LRRK2, RBM45, DNAJC21, TRIM40, MUCL3, UNC5D, GAB3, DNAH2, AQP4-AS1, HORMAD2, SLC30A8, PSORS1C1, PPP1R18, STOX1, MAGI3,
HLA-S, OR10A4, HECTD4, KCTD1, LURAP1L, SUMO4, SFTA2, COL11A2P1, MUC21, LINC02649, LINC02694, C1orf141, LINC00243, TRIM26BP, HCG17, CARINH, HLA-DPA2, ZGLP1, JAZF1-AS1, USP8P1, AP4B1-AS1, PSMB8-AS1, MSH5-SAPCD1, ATP6V1G2-DDX39B, PPT2-EGFL8,
P2RX5-TAX1BP3, LINC01250, SIRPG-AS1, TSBP1-AS1, LINC00993, LINC02357, LINC02829, LINC02571, EHMT2-AS1

Score below 0.1, mostly text-mined (1284):
BGLAP, DPT, HLA-DOA, SH2D1A, PON1, ST3GAL4, SLC2A1, SOD2, TLR4, WFS1, ICOS, HT, LINC01193, ADA, CD40, CXCR3, IL4R, LPA, TNFRSF11B, PIK3CA, PIK3CB, PIK3CD, PIK3CG, PTEN, TP53,
TNFSF10, ERVK-18, CD14, CTNNB1, ESR1, HIF1A, HSPA4, IDDM8, IL1RN, IL7, PTGS2, CCL2, SLC2A4, SOD1, TIMP1, TLR2, TXNIP, IL22, CCR2, CYBA, DCN, FOXO1, GC, GFAP, IDDM4,
KIR2DS1, KIR3DL2, OAS1, SERPINA1, POMC, PPARG, REG1A, RENBP, TCF7, TG, TNFSF11, NLRP3, CYP2R1, LINC02605, AVP, C4B, MS4A1, CYP24A1, DMD, GCGR, HSP90AA1, HSPD1, IDDM7, IDDM13, CXCL8,
IL15, ITGAM, LCN2, MOK, SLC2A2, TLR3, BEST1, GDF5, SOX13, NLRP1, DEXI, SOST, IL23A, KRT20, RCBTB1, NUDT10, GOLGA6A, ACTB, APCS, FAS, CD80, CHRM3, CSN2, DBP, EGF,
FN1, GCLC, GLO1, GSTM1, GZMB, HBA1, HLA-DRB3, HLA-DRB4, HLA-DRB5, HLA-G, HMGB1, HSPA5, IDDM3, IDDM6, IL2RB, IL12A, TNFRSF9, IRS1, LAD1, LCK, MAFD2, MTHFR, NFKB1, NPY, SLC25A3,
PTPRC, SELE, SLC14A1, SNCA, SPP1, THY1, TNFRSF1A, TNFRSF1B, TRPC6, TXN, SOCS1, PDLIM7, RAPGEF5, PTPRU, ADAMTS5, HAVCR1, FOXD3, MBL3P, ACE2, VTCN1, TADA1, MIR146A, MIR155, MIR21, MIR222,
MIR34A, WG, HOTAIR, ADM, AHSG, ALOX15, AMD1, AMD1P2, ANPEP, ANXA1, APC, APP, BDNF, CXCR5, BMP2, BTF3P11, TSPO, C4A, CALD1, CD19, CD86, CD34, CD36, CTSC, CHGA,
CISH, COL9A3, CPE, CREM, CST3, DPYD, EDNRA, CELA1, FCGR3B, FOXM1, FOS, MTOR, CBLIF, GPT, GPX4, HGF, HMOX1, HRAS, HSPA1A, IDDM11, IDDM15, IFNA2, IGFBP1, IGFBP3, IGHG3,
IL9, IDO1, IRF1, IRF5, IRF7, KIR2DL2, LPL, LRP5, CIITA, MPO, NHS, SERPINE1, PLXNA2, PML, MAPK1, PTH, RPL17, S100B, SHBG, STAT5A, STAT5B, TBP, HNF1B, TRB, TJP1,
TNFAIP3, TRAF6, UCP2, UMOD, TRPV1, DLK1, TNFRSF11A, IL18RAP, HDAC3, NR1I2, CD163, KL, GDF15, SPATA2, PRSS16, HPSE, DKK1, TAB2, TPGS2, PRPF31, ACAD8, TBX21, HSPA14, IL17D, MYDGF,
RETN, BMAL2, FCRL3, CAPSL, MIR125A, MIR126, MIR15A, C4B_2, RPL17-C18orf32, LOC102723407, PERCC1, MTCO2P12, ACR, ACTN4, ADAM10, ADORA1, ADRB2, AGTR2, AKT1, ALOX12, ALOX5, AMY2A, APOA1, ATP4A, B2M,
BCL2A1, BMP6, BTC, CALCA, CALCR, RUNX2, RUNX1, CD1D, CD3E, CD4, CD27, ENTPD1, CD59, CDKN2A, CETP, CCR6, COL1A1, CSF2, CYBB, CYP2E1, DDOST, DECR1, DEFB1, DHCR7, SARDH,
DNTT, GPR183, EIF5A, ENG, ENPEP, ERN1, ESR2, EZH2, FAT1, FBN1, FCGR3A, FCGRT, FCN2, GAST, FYN, G6PC1, GCHFR, GLA, HBA2, HCCS, HHEX, HSD11B1, HSPA1B, HSPA2, HSPG2,
IDE, IFN1@, IGF1R, IGFBP5, IGH, IL3, IL6R, INPP5D, ITGB7, JAK2, KDR, KIF5A, KIR2DL1, KIR2DL3, KIR3DS1, KLRD1, RPSA, LBR, LPP, LRP1, LRP6, MAP6, MCL1, MEFV, MIF,
MMP1, MMP3, MMP9, MMP13, MNAT1, MYO9B, NFKBIA, OXA1L, P2RX7, REG3A, PCSK1, PFKFB3, PPARA, PRKCB, PRKCSH, PROC, PSMD7, PTPN1, PLAAT4, RBP4, RGS1, CLIP1, S100A12, SRL, CCL3,
CCL4, CCL5, SELP, SLC2A3, SLC22A3, SLC22A2, SLC22A4, SOAT1, SOD3, SOX9, SPRR2A, TGFBI, THBS1, TLR1, TSPAN7, TNFAIP6, TNFRSF4, UCP1, CLIP2, YES1, ZAP70, PLA2G7, NR4A3, RASSF7, CDR3,
TP63, IDDM17, IL18R1, NRP1, PROM1, CDK5R1, SELENBP1, SOCS3, ARHGEF2, IL32, MSC, CD101, NCR1, NR1D2, DGCR2, IL18BP, NAMPT, CELA3A, DDX39A, RABEPK, LANCL1, TUBB4B, YAP1, DEAF1, CXCR6,
TNFSF13B, NFAT5, EBNA1BP2, SLC7A9, COBL, SIRT3, CD2AP, ATP2C1, TAF5L, HPGDS, TRBV20-1, TRBV16, TRBV7-9, TRBC1, NOX4, TAS2R13, ADIPOR1, TLR8, ISYNA1, SIRT6, GDE1, TREM1, SIAE, CCHCR1, TUG1,
CHDH, WDR11, USE1, MEPE, ACKR3, TRIB3, NOD2, XYLT1, FTO, ZC3H12A, SLC19A3, CNDP1, IL33, CDCA5, TNFRSF13C, SLCO6A1, HFM1, PCSK9, ARMH1, TSPAN33, ZFP57, GSTK1, MIR127, MIR132, MIR20A,
MIR204, MIR210, MIR326, MIR375, MIR494, LINC01672, UPK3B, H3P28, NAT2, SERPINA3, AAVS1, ABCA1, ABL1, ACTG1, ACTG2, ADCY3, ADD1, ADD2, ADH5, ADORA2A, PARP1, ADRA1A, ADRA2B, AGA, AKT2,
ALDH2, ALDH3A2, ALOX15B, AMPD1, ANGPT1, ANGPT2, ANXA5, ANXA11, ANXA13, AOC2, APOA4, APRT, AQP3, AQP7, AQP9, AR, ARG2, BMAL1, SERPINC1, ATD, ATF3, ATIC, ATP6V1E1, ATP7A, BAAT,
BAD, BAK1, BCAT1, TNFRSF17, BCR, BLK, BRS3, C3, VPS51, CA2, CA5A, DDR1, SLC25A20, CASP1, CASP8, CAV1, CAV2, SERPINA6, CBR1, CCK, CD1A, CD3D, CD247, TNFRSF8, TNFSF8,
CD44, CD48, CD63, CD74, LRBA, CDC25C, CDH13, CDK2, CDKN1B, CDKN2B, CD52, CDX2, CEACAM5, CHAT, CCR1, CCR3, CCR4, CCR8, LTB4R, ABCC2, CNR1, COL2A1, COL4A2, COL11A2, CR1,
CREBBP, CRK, CRYAB, CRYGD, CRYZ, CSF3, CSK, VCAN, CCN2, CTRL, CTSB, CTSG, CTSL, CTSV, CUX1, CYP2D6, CYP7A1, CYP27A1, DAXX, DEFA1, DEFB4A, DES, DHPS, NQO1, DIAPH2,
DLAT, DNAH8, DPYS, SLC26A3, DSPP, TOR1A, S1PR1, EDN1, EEF2, EFNA1, EIF4E, ELAVL2, ELF3, ENO2, EPHB4, EPO, ERCC1, ERG, ESD, ESRRA, ETFA, ETS1, F2, F2R, F2RL1,
FABP4, FABP1, FABP2, ACSL1, PTK2B, FASN, FCER2, FCGR1A, FCGR1BP, FGB, FGF1, FGF2, FGF3, FGF14, FGR, FOXF1, FOXO3, FMR1, FPR2, FPR3, FYB1, SLC37A4, B4GALNT1, GALNT3, GATA4,
GCKR, MSTN, GFER, B4GALT1, GLB1, GNB3, GPI, XCR1, GPR42, FFAR2, GPX1, GPX3, GRB10, GRN, NR3C1, CXCL1, GSK3B, GSN, GSR, GSTM2, GYS1, H2AX, HARS1, HCRT, HFE,
CFHR2, NRG1, HK1, HK2, HLA-E, HMGCS2, HNRNPF, HNRNPK, HOXD8, HPRT1, HES1, HSD17B4, HSPE1, HTR1A, IRF8, ID2, ID3, IFNA17, IFNB1, IFNW1, IGF2R, IGHM, IL5, IL12RB1, IL12RB2,
IL13RA1, IL15RA, INPPL1, INSRR, IRAK1, ITGA2B, ITGA4, ITGAL, ITGAX, ITGB1, ITGB2, ITGB3, IVL, JAK1, JUN, KCNC4, KCNE1, KCNJ3, KCNQ1, KIR2DS4, KISS1, KLRC3, KNG1, KRT8, KRT18,
LAG3, LAIR1, LDHC, LEPR, LGALS1, LGALS3BP, LHCGR, LIF, LIPC, MXD1, SMAD7, MAS1, MC4R, MDM4, MEF2A, MAP3K1, MET, MFAP1, MFAP4, MFGE8, MGAT1, MGAT5, CXCL9, MLH1, KMT2A,
MME, MMP10, MMP12, MNDA, MPP1, MYO1B, MT-CYB, NUDT1, MTTP, MTRR, MT-TT, MUC1, MYC, MYD88, NCAM1, NEFL, NF2, NFATC2, NFKB2, NFKBIL1, NGF, NGFR, GNE, NOTCH2, NOTCH3,
NOVA1, NPHS1, NPPA, NPPC, NPY2R, NRAS, NTRK2, NTS, OAS3, ORM1, P4HB, PAEP, PRKN, PAX6, PCMT1, PDCD2, ENPP1, POLA1, SERPINF1, PER1, PF4, PF4V1, CFP, ABCB1, PHB1,
PI3, PKD1, PLAU, PLG, PLEK, PLIN1, POLE, PPARD, PPBP, PREP, PRKAA1, PRKAA2, PRKAB1, PRKCA, MAPK3, MAPK7, MAPK8, PRL, HTRA1, PRTN3, PSG1, PSG2, PSG7, PSMA3, PSMA6,
PSMB5, PSMC6, PSMD8, PSMD12, PTGER4, PVT1, RAC2, RAD51, RAG2, RARB, OPN1LW, REG1B, RELA, RELB, RGS2, RIT2, RMRP, ROS1, RPS6KB1, RXRB, S100A1, S100A8, SARS1, SAT1, SCD,
SCO1, CCL3L1, CCL8, CCL21, SDC2, SEL1L, SRSF5, SCG5, PMEL, SLC6A6, SLC22A5, SUMO2, FSCN1, SOX2, SP3, SPARC, SST, SSTR4, STAT6, SULT1E1, STIM1, SUV39H1, SYT1, TAC1, TAC3,
ADAM17, TAPBP, TAT, TRA, TRG, TRGC1, TFRC, THBS2, TIMP2, TIMP3, TKT, TM7SF2, TP53BP1, TRP-TGG3-1, TRPC3, TSHR, TTC3, TTC4, TTR, U2AF1, UBC, UBE2G1, UBE2I, SUMO1, UCP3,
VCAM1, VEGFC, VIL1, VIM, WARS1, XBP1, XDH, NPHS2, ALMS1, AIMP2, CUBN, PROA, PDHX, KMT2D, MADCAM1, F8A1, AXIN2, PLA2G6, DOC2B, CUL4B, CUL4A, CILP, PIK3R3, RNASET2, AOC3,
PDE5A, TNFRSF25, RIPK2, FADD, TNFRSF18, KAT2B, APLN, SPHK1, HERC2, HSPB3, MAP3K14, HGS, SCAF11, LPAR2, IL33R, XPR1, STK17B, NRXN1, GRAP2, NTN1, ABCG2, FHL5, CHST3, ATG5, STX8,
ADAMTS4, ADAMTS3, ADAMTS1, GAL3ST1, SOCS5, CEP135, SART3, ELMO1, PUM3, ARHGAP25, MVP, ABCB6, DNM1L, TSPAN5, EBI3, ALYREF, OLIG2, KLRG1, RAMP2, SIGMAR1, AKR1A1, TLR6, CEPT1, NOD1, UNC13B,
BATF, PRDX4, SLC35A1, SLC19A2, AHSA1, SLCO1B1, IGF2BP2, OGA, YME1L1, PHTF1, MASP2, NES, CCL27, LILRB1, PPARGC1A, KCNQ1OT1, SDS, CIT, BTN3A2, FAF1, NUDT3, SLC2A6, POLG2, USP18, ACOT7,
IKZF3, CARD8, KLRK1, MMRN1, SIRT2, TPX2, MCF2L2, NCDN, PMPCA, MLC1, ANKS1A, ICOSLG, ZDHHC17, SIRT5, CELA3B, DDAH2, PADI4, DDAH1, RIGI, CA14, SNHG1, PPIL2, IL17RA, PANX1, QPCT,
LMOD1, PART1, RNF19A, SOSTDC1, GORASP2, APPL1, POLDIP2, NOC2L, OR7E66P, UTP25, SND1, FOXP1, B3GAT1, DKK4, NAAA, IL37, IL17C, IL17B, PDCD4, PCSK1N, DESI1, IGHV3OR16-7, IGHV3-69-1, TRBV2, TRAV29DV5,
TRAJ60, TRAC, FLVCR1, NENF, SLC2A8, CD209, DUOX2, IL21R, NDUFA13, RMDN1, TUBE1, CRBN, TLR7, KLRF1, CSAD, NELFCD, LARS1, ARID4B, ADA2, DUOX1, TLR9, ERRFI1, TREM2, APBB1IP, DDIT4,
TET2, TRPM7, ASPN, ELP6, CASZ1, SARS2, BANK1, SLC52A1, MTPAP, RMDN3, KIRREL1, QRSL1, GIMAP4, IL17RB, PLXNA3, MIOX, STAP2, SYBU, CNDP2, CSGALNACT1, IL26, ADCY10, PAG1, SELENOS, LMO3,
ANGPTL8, SLC2A9, PANX2, NMUR2, PRDM10, IDDM18, PCBP4, PELI1, KIR2DL5A, AICDA, SEMA6A, CFAP97, STIM2, GBA3, ZNF410, PLEKHA1, LGR6, GAS5, ERVK-6, SMOC1, XYLT2, ROBO3, NSD1, GORASP1, WDR13,
IPPK, IL25, PINK1, WNK1, UBE2Z, GGCT, OR5H5P, MUL1, ADIPOR2, NLRX1, SUV39H2, PIP4K2C, POF1B, FHOD3, PNPLA3, PDCD1LG2, CD276, SPX, SETD7, TXNDC5, FAM167A, CDCA7, ASCC2, ZCCHC7, GPT2,
HAVCR2, ORAI1, RBM17, ABCC11, TSLP, CEACAM21, MCU, UBXN11, SLC60A2, PRDM6, PRRT2, IL17F, KIR3DL3, APOA5, LEAP2, TAGAP, ADAD1, DOCK11, CACUL1, RMDN2, EFHB, BTLA, SLC2A12, CBLL2, SLC35G1,
SLC5A8, GIMAP7, ARID2, CCNY, PI16, RNASEH1, NPB, COPD, SEC14L3, LINC00641, NPW, PGP, GSDMA, LYPD5, STPG4, SLC9C1, RNF180, CELIAC2, MMAB, C1QTNF9, VWA2, ACTBL2, H3P44, THEMIS, RTL1,
MAFA, C1QTNF8, LOC390714, SCGB1D4, CIMT, MIRLET7G, MIR130B, MIR136, MIR141, MIR142, MIR143, MIR145, MIR148A, MIR149, MIR150, MIR152, MIR154, MIR15B, MIR17, MIR192, MIR193A, MIR195, MIR197, MIR206, MIR216A,
MIR221, MIR27A, MIR29A, MIR30D, MIR31, MIR34C, MIR93, MIR96, MIR17HG, PSG8, POTEKP, OR14J1, MIR328, MIR338, TARP, PLF, MIR377, MIR424, KIR2DL5B, MIR409, MIR202, MIR432, MIR486-1, MIR487A, POTEM,
NCF1, MIR449B, MIR573, MIR589, MIR625, MIR640, DEFA1B, POTEF, KRT8P3, OIP5-AS1, LINC00917, MIR665, MIR885, IQANK1, SOD2-OT1, KIR2DS2, TRAP, MIR1225, DEFB4B, MIR3150A, LINC00958, KLRC4-KLRK1, ERVK-15, UGDH-AS1, LINC-ROR,
LOC102723971, LOC102724594, LOC102724971, LOC105379528, CST12P, RN7SL263P, DINOL, ERVK-32, TNDM1

UMLS: C0011854
